Organism: Homo sapiens
Source: Harmonizome dataset GO Biological Process Annotations 2015
Set type: biological process

Genes (10):
CEP63 CETN2 CCP110 OFD1 SASS6 CNTROB CPAP PLK4 CEP152 CEP135

Gene set: centriole replication
The cell cycle process in which a daughter centriole is formed perpendicular to an existing centriole. An immature centriole contains a ninefold radially symmetric array of single microtubules; mature centrioles consist of a radial array of nine microtubule triplets, doublets, or singlets depending upon the species and cell type. (Gene Ontology, GO_0007099)
Link: http://amigo.geneontology.org/amigo/term/GO:0007099
